SNX1 (Homo sapiens): relations recorded in MSigDB transcription factor motif sets

SNX1 has its expression controlled by AR; ELK1; ETV7; GATA6; LEF1; PBX1; RUNX1; SP1.